Organism: Homo sapiens
Source: DIANA-TarBase v9

Targets supported by HITS-CLIP (283):
PI4KA, TUBB, EHMT1, ENSG00000285708, SREBF2, TP53BP1, PHC3, TEAD1, POGZ, SLC25A4, BCOR, BLTP1, PPAT, RAB25, HSPA1A, RBFOX2, STIM1, SERINC2, LATS1, BICRAL, RPS24, SIK3, CSRP2, CCND1, DOP1B,
CSTF1, FBXO45, RPL36A-HNRNPH2, MFN2, MYO5B, ZFAND6, CDC7, BTBD10, CDT1, STT3A, ELF1, ANKHD1-EIF4EBP3, EEF1A1, CLASP2, KCNK1, HECTD1, PELI1, PRIM1, SMG8, PSMC2, CHPT1, EDC4, PRSS3, GYS1, GTF2E2,
ARHGEF1, CORO1C, DARS1, CPEB3, APOA1, FUBP1, ARL5A, ZMYM4, USP47, NBAS, PDCD11, ANXA7, SAMD4A, UBAC1, MTRFR, ZNF367, TTC17, REV3L, SLC35A4, RPN1, BID, URM1, MARCKSL1, H2BC6, PRPF39,
TOP2A, AP2S1, TOGARAM1, HIVEP2, DAG1, OAS2, RET, STRBP, AQR, PEF1, H2BC21, VAV2, HNRNPA2B1, ZNF532, ZFP36L2, ATP2A2, GRINA, NOCT, AGFG1, MAT2A, MKLN1, GPR156, FNDC3B, DOCK9, KIAA0232,
DCAF7, ARHGAP8, SPTAN1, SPATS2L, NOB1, LPP, EEF1A2, FRY, PPL, KDM7A, NRBP1, ZIC5, ISY1, SPART, FAM220A, SYNE2, SMIM10L3, KMT2D, RPL17, SLC4A10, ZBED6, SENP7, ZDHHC21, FAM20B, SMC1A,
EXOC2, FOXP1, LAPTM4A, STC1, SEPHS2, IER5, PRR7, TMOD3, RPL17-C18orf32, E2F2, ARL5B, MSH6, SKIL, CHM, MYL6, DGKD, MCM6, ANKRD50, LUC7L3, CISD2, RAB3B, LSM14A, ARID1B, SNRPD2, ABI2,
LAPTM4B, DUSP1, ENSG00000283228, EGR1, H2BC12L, MYH10, SIAH2, TNFSF10, DDR2, TPRA1, ARID4A, BBIP1, BLMH, CDH1, GTF2H3, TYK2, ADAMTS6, RETREG2, STK24, BRAP, PLK2, MAD2L1BP, FAM135A, TMEM121, RTF1,
CPEB2, PPM1G, RPLP1, ELOVL5, PSMC3, SDF2L1, EEF1AKMT3, SYNJ1, NDC80, ATG2B, MTOR, SPPL2A, H2BC15, CRBN, MTHFD2, UFSP2, ESRP2, ENSG00000288894, BIRC6, NCBP1, PIGU, DBT, TMF1, RUSC1, MATR3,
SMCR8, VPS13A, PPP1R12B, FAM199X, ATP5MC1, BZW2, H2BC12, CLTC, KRT7, H4C4, RYBP, UBE2O, ZBTB34, ENSG00000262302, ATRX, FAM149B1, ZNF219, EXPH5, PIEZO1, COG2, CMIP, HNRNPH2, ALDH3A2, PDS5A, ANKHD1,
RPL13A, HSPA1B, SRP72, YWHAZ, ZNF664, PRR5-ARHGAP8, PALLD, GFOD2, FAM120A, MED13, CRYBG1, BCKDHA, KIAA0319L, ZHX2, COL19A1, MEST, FOXD3, ZSWIM8, RPN2, PHKA2, MYBL2, H2BC17, CASKIN1, SUN1, MAP2K7,
INPPL1, TET2, ANLN, THUMPD2, ENDOG, TBC1D9B, DRC1, ACTR3, SLC11A2, RAB1A, ENSG00000283761, BAG3, PRPF38B, PRRC1, TTL, H2AC11, SPINT1, COG3, PTPN12, CTDNEP1, KBTBD11-OT1, CLN8, PLEKHA6, EPHX1, ISY1-RAB43,
U2AF2, RNMT, CDC6, NAA35, MMS19, PRMT1, DOLK, ZNF609

Targets supported by HITS-CLIP, PAR-CLIP (7):
ARPC2, ARRDC3, CTNNB1, DYNC1H1, KPNA6, SLC71A1, SON

Targets supported by PAR-CLIP (83):
KMT2C PRKAR2A AMD1 E2F1 ATXN7L3 IER2 KCTD10 HSPB7 CENPE RAC3 UBR4 MICB MED1 TWSG1 EPHA2 AGAP1 ZNF319 DVL1 CCDC117 VTA1 ACTG1 RETREG3 TIGD5 NECTIN1 DSCC1
TMED2 CIRBP ATXN2L REL RPL3 CNOT1 MAPK14 MYDGF KHSRP RLF NCAPD3 RACK1 NFIX CUL4A TNFRSF21 LRP5 TLR2 TMEM265 CLUH ZNF512B SACS TRAFD1 DLG4 MYH9 NNT
ELP6 ALG3 HSP90AA1 SRGN TMEM9 PITPNM1 TMEM60 SEMA7A RAB7A MARVELD2 SSR2 ZYX ETV4 BAZ1B PEX19 TMEM101 CDK6 TMEM158 ENSA ADAMTS20 SRM ZSCAN25 QSER1 SEC61A1 NOTCH2
PTTG1IP HMMR RPL36 PEDS1 CSDE1 TIMM23 PGAP2 SRCAP

microRNA: hsa-miR-3065-3p
